# Pitpna

Organism: Mus musculus
Source: miEAA, miRTarBase mature

microRNAs (2):
- mmu-miR-30e-5p
- mmu-miR-15a-5p
